GO term: regulation of melanosome transport
Species: Homo sapiens
Database: Gene Ontology annotations
Description: Any process that modulates the frequency, rate or extent of melanosome transport.
Identifier: GO:1902908
Parent terms: is a regulation of cellular process; is a regulation of transport
Regulates: regulates melanosome transport
Aspect: biological process
Evidence codes: IEA electronic annotation

Genes annotated directly (1):
- GPR143 (G protein-coupled receptor 143): involved in, IEA
